# SCRN1

Organism: Homo sapiens
Source: Enrichr library BioPlex 2017
Set type: proteins that physically interact with the named protein or belong to its complex
Resource: http://bioplex.hms.harvard.edu/

Genes (11):
CCDC121, CCDC85C, CTU1, DENND4A, FGB, MAP3K7, POLR1G, POPDC3, TAB1, TAB2, VAPA
